CD276 (Homo sapiens): relations recorded in curated interaction databases

CD276 interacts with CD68 (BioGRID) [PMID 33961781]; CD81 (IntAct) [PMID 32900848]; CD9 (IntAct) [PMID 26686862]; CEACAM21 (IntAct/BioGRID) [PMID 28514442, 33961781]; CFTR (IntAct) [PMID 36012204]; CLEC5A (IntAct/BioGRID) [PMID 26186194, 28514442, 33961781]; CLGN (BioGRID) [PMID 33961781]; FBXO2 (BioGRID) [PMID 33961781]; HRAS (IntAct/BioGRID) [PMID 30194290, 30639242]; KCNK3 (IntAct) [PMID 36012204]; KRAS (IntAct/BioGRID) [PMID 30194290]; LGALS1 (BioGRID) [PMID 33961781]; LGALS8 (IntAct/BioGRID) [PMID 26186194, 28514442, 33961781]; LGALS9 (IntAct/BioGRID) [PMID 28514442]; LILRB4 (IntAct/BioGRID) [PMID 28514442]; MAPT (IntAct) [PMID 35063084]; MDM2 (BioGRID) [PMID 32874188]; MVP (BioGRID) [PMID 30082909]; NHLRC3 (BioGRID) [PMID 33961781]; NRAS (IntAct/BioGRID) [PMID 30194290]; PCDHA9 (BioGRID) [PMID 33961781]; RNF4 (BioGRID) [PMID 29180619]; RYK (BioGRID) [PMID 21875946, 33961781]; SIGLECL1 (IntAct/BioGRID) [PMID 28514442, 33961781]; TGOLN2 (BioGRID) [PMID 35696571].
CD276 interacts with TMEM30B (IntAct/BioGRID) [PMID 28514442]; TMPRSS11B (BioGRID) [PMID 33961781]; TMX1 (IntAct/BioGRID) [PMID 28514442, 33961781]; TNF (IntAct/BioGRID) [PMID 28514442]; TOP3B (BioGRID) [PMID 35748872]; TRIM25 (BioGRID) [PMID 29117863]; TRIM67 (BioGRID) [PMID 36215168]; TSPAN15 (IntAct) [PMID 26686862]; WASHC3 (BioGRID) [PMID 33961781].